Kinase: MAP3K15 (mitogen-activated protein kinase kinase kinase 15)
Species: Homo sapiens
Database: KEA3, STRING library
Content: functional partners from STRING

Associated proteins (529):
CNBP, ACVR1, SCIN, IRAK1, MAPK15, CRYBA1, ZC4H2, LPIN1, RBPJL, SYTL5, KLHL2, C5AR1, KLF15, DAB2IP, MAP3K21, IRAK4, ATXN3, FAM47C, RABGAP1, MST1R, ANKRD18A, ATP1A1, ACVR1C, PAPSS2, MSANTD1,
MOS, CDC42BPA, PCSK2, PINX1, GUCY2F, EPHA2, ACVRL1, ZCCHC13, RUFY1, FAM47B, MIPOL1, SPG7, YME1L1, ITPKB, MGARP, INTS6L, LHX2, MAP3K6, RABEPK, DMPK, GLRA4, IL1RAPL2, CD177, METTL13, RASAL3,
ERN1, BBS9, USP6, MET, CRELD2, BMPR1A, EIF4EBP2, EPHB2, USP9X, TBC1D3H, AIFM1, CT45A2, TXN, CERKL, GLRA2, P2RX4, STAB2, ALK, SRMS, GINS3, PNOC, IGSF21, FER, DHCR24, TESK2,
ROS1, TBC1D26, AGTRAP, ADGRA1, SH3KBP1, EVX1, NPY4R, UBASH3A, VPS26C, ACVR2A, ADGRG4, TM9SF4, PYROXD1, FBXO42, LPIN3, RANGAP1, COL4A6, BTK, CT45A3, PITPNA, EPHA1, INSR, ITPKC, BCL10, CEP290,
BLK, UCK1, CSK, IKBKB, PPDPF, UQCC5, MAP2K4, TGFBR2, AIFM2, ITIH6, SPON1, MAP3K20, NTRK3, SARM1, MAP3K14, LMO1, ABCC8, NYX, LYN, FAM47A, PLOD1, RASA1, PCSK1, LRRC28, COL24A1,
ABL1, GPR179, NMRK2, KDM5C, SPG11, MELK, NEXMIF, PTK7, PPP3CB, BMPR1B, PKDCC, NFE2L1, PAAF1, IL1RAPL1, EPHB4, PITPNM2, OSBPL8, MOSPD3, PBK, YES1, FYN, FBXL20, DSCAM, TMEM106B, UPF3B,
UTS2R, MYT1, EPHA8, TMED2, CT45A10, CDC42BPG, TEC, PPP4R3B, TRAF6, JADE1, HCK, CT45A1, STK39, KLHDC10, SNX12, LEO1, LRRC36, LRIG3, MAPK10, PITPNC1, MAPK14, GRB7, KLHDC9, EPHB3, SH3BP5,
JUP, MAP4K4, CT45A5, IL4I1, TBC1D3K, ELF3, YWHAB, RGS16, CDX4, SLC7A6, ATP1A2, BMPR2, DDX42, UTF1, ADAMTS17, TBC1D29P, EPHA6, BMP4, PPP4R3A, SYK, SLC9A7, SPI1, ULK3, BRWD3, PIK3R6,
SLC7A7, EPHB1, CEBPB, KIF1B, DBR1, ATP5F1A, PTK6, ARSH, PEX7, VAPA, TBC1D3L, TRAF1, BHLHA15, PPP3CC, EPHA10, SCGN, DSTYK, TRAP1, PITPNM3, OPN4, TLR9, P2RY2, GRM3, ASL, MAGEE2,
ADCY1, ROCK1, KLHL15, MED13L, RGS4, ZAP70, GRIA1, RMDN2, MATK, RIPK4, TRAF4, TAAR2, IPMK, MAPK11, LONRF3, AASDH, MERTK, ARHGAP24, OR4D5, NR2C1, TESK1, EPHB6, ASB4, AKT1, KLHL13,
UCK2, MAPK7, IRAK2, ZNF12, MAMDC4, ADCK2, MAP3K10, TMEM237, ANO3, RBMS2, SRPK1, IP6K2, AXL, NPC1, PKP4, IP6K1, GTPBP6, KLHL3, MAP2K3, KSR1, AKT2, WNK4, OSBPL11, UCKL1, RBMS1,
IGF1R, ATP11C, CKMT1A, PRKCI, KIFAP3, METTL21C, EPHA4, TAF2, FRK, KSR2, PITPNM1, FES, MAST4, SPHK2, JADE3, BAIAP2, ARHGAP25, OSBPL10, ABI3BP, MAPK12, RPL9, MAPK13, CERK, TCL1A, MAVS,
RASAL2, DPP6, PWWP3B, CDH8, BMX, ADRA1D, OR10G9, EPHA5, ATXN3L, BMP7, MAP3K13, GPR158, YWHAH, PRKN, STAB1, LRRK2, SLITRK4, LRRC69, RIPK3, TAAR5, TMEM135, PPP2R3A, MARCHF11, NMRK1, ARSD,
LIMK1, TNF, MAP2K6, SRC, LIMK2, AMHR2, CIT, CPE, AGK, ARF6, JAK1, WNK1, MICU2, MAP4K5, ZNF711, TAOK1, MAP2K7, HS6ST3, ACER3, INSRR, GPR174, OPRD1, MAP7D3, TNNI3K, USP6NL,
PEDS1, USP27X, VSIG4, RBMS3, SF3A1, MLKL, MAP3K9, IKBKE, PTGER1, SQOR, ATCAY, PITPNB, LHX9, SAGE1, ZDHHC9, ANKK1, MAP3K12, KLHDC2, SGPL1, MOSPD1, BMP2, RNASEL, OSBPL9, TBK1, RIPK2,
PCP4, MAPK8, SLC9A6, ABL2, ARRDC2, MAST2, CTNNB1, GPR37L1, SMG1, SYNGAP1, TYRO3, IP6K3, EIF2S3, TMT1A, GPR63, TLR8, TBC1D3D, TNFSF13B, SATL1, CKMT1B, FATE1, MAPK9, PRR32, GNG7, LRRK1,
P2RY4, RAB10, PEPD, SAMD9, ZNF622, NLN, DSCAML1, SYCE3, CLN3, LCK, MAP3K4, ATP1B1, GSK3B, CT83, ZNF608, ACVR2B, GSK3A, PHF21A, CADPS2, NR2C2, PKHD1, ERN2, FLACC1, ARAF, ROCK2,
AFG3L2, LAS1L, HSP90AA1, UCN3, A1BG-AS1, TBC1D3F, METTL6, PRKCZ, NR4A2, LTK, TBC1D3G, NASP, NR5A2, TMEM87B, RIPK1, SRPK2, BEX4, KLF7, ZFHX3, LPIN2, TRRAP, FAS, RGS14, ROR1, TGFBR1,
JAK3, GYG1, CEMIP2, ITK, SOX13, TH, ACADSB, SMARCA1, FGR, AKT3, FRMD7, NTRK1, PGAM5, TYK2, BCS1L, EXOSC9, TGFB2, SPHK1, RAF1, RABGAP1L, IRAK3, NTRK2, UNC79, PASK, HDX,
EPHA7, HSP90AB1, EPHA3, FOXO3, HSP90B1, GRAMD1B, TBC1D3, GPR22, CHUK, TAOK2, JAK2, MAP3K7, KLHDC1, ARSF, AIFM3, TRAF2, ARSL, EXOC5, CDC42BPB, GRIA2, KHDC1, PPP3CA, ACADS, MALT1, TBC1D3B,
MAP3K11, PARK7, MUSK, TXK, VAPB, ZRSR2P1, AP5B1, CPB1, PPP2R3B, ZNF469, MALRD1, POLA1, CHEK2, C3AR1, EIF4G3, ACVR1B, RPS6KA6, HS6ST2, NPY1R, MAGIX, SLC25A43, CERT1, ROR2, TBC1D28, OSBPL5,
PPP2CA, BRAF, GPKOW, SFT2D3
